Disease: leptospirosis
Species: Danio rerio
Database: Alliance of Genome Resources disease annotations
Description: A primary bacterial infectious disease that involves systemic infection, has material basis in Leptospira, which is transmitted by contact with water, food, or soil containing urine from the infected animals. The infection has symptom jaundice, has symptom chills, has symptom fever, has symptom muscle pain, and has symptom hepatomegaly.
Identifier: DOID:2297
Synonyms: cane cutter fever; Fort Bragg fever; leptospira canicola infection; leptospira canicola infections; leptospiroses; leptospirosis canicola
Parent terms: is a primary bacterial infectious disease; is a Spirochaetales Infections; is a Gram-Negative Bacterial Infections
Evidence codes: IEA electronic annotation

Associated genes (7):
- ache (acetylcholinesterase (Yt blood group)): marker via orthology, IEA based on Ache (Rno)
- ada (adenosine deaminase): marker via orthology, IEA based on Ada (Rno)
- f2 (coagulation factor II, thrombin): marker via orthology, IEA based on F2 (Hsa)
- hbl1 (hexose-binding lectin 1): marker via orthology, IEA based on MBL2 (Hsa)
- hbl2 (hexose-binding lectin 2): marker via orthology, IEA based on MBL2 (Hsa)
- hbl4 (hexose-binding lectin 4): marker via orthology, IEA based on MBL2 (Hsa)
- mbl2 (mannose binding lectin 2): marker via orthology, IEA based on MBL2 (Hsa)
